Organism: Caenorhabditis elegans
Source: Alliance of Genome Resources disease annotations
Evidence codes: IEA electronic annotation

Associated genes (1):
- C05D11.1 (uncharacterized protein): implicated via orthology, IEA based on PITRM1 (Hsa)

Disease: autosomal recessive spinocerebellar ataxia 30
An autosomal recessive cerebellar ataxia characterized by childhood-onset global developmental delay with variably impaired intellectual development, motor dysfunction, and cerebellar ataxia that has material basis in homozygous mutation in the PITRM1 gene on chromosome 10p15.
Identifier: DOID:0070411
Synonyms: PITRM1-RELATED CONDITION; SCAR30
Parent terms: is a autosomal recessive cerebellar ataxia
